Organism: Rattus norvegicus
Source: miEAA, GO Annotations indirect mature

microRNAs (2):
- rno-miR-9a-5p
- rno-miR-29a-3p

microRNA set: cytoskeletal motor activity (GO:0003774)
